Relations of Homo sapiens IWS1 in MSigDB transcription factor motif sets, through Pathway Commons

IWS1 has its expression controlled by CREB1; EGR1; ELF2; NRF1; PAX4; SP1; STAT5A; STAT5B; YY1.